GPATCH2L
Homo sapiens, miEAA, miRTarBase mature

microRNAs (8):
hsa-miR-23a-5p, hsa-miR-515-5p, hsa-miR-3130-3p, hsa-miR-767-5p, hsa-miR-4793-3p, hsa-miR-629-3p, hsa-miR-519e-5p, hsa-miR-23b-5p
